cellular response to cholesterol
Bos taurus, Gene Ontology annotations

Any process that results in a change in state or activity of a cell (in terms of movement, secretion, enzyme production, gene expression, etc.) as a result of a cholesterol stimulus.

Identifier: GO:0071397
Parent terms: is a cellular response to sterol; is a response to cholesterol; is a cellular response to alcohol
Aspect: biological process
Evidence codes: IEA electronic annotation; ISS sequence or structural similarity

Genes annotated directly (2):
- GPLD1 (glycosylphosphatidylinositol specific phospholipase D1): involved in, IEA; ISS
- NFE2L1 (NFE2 like bZIP transcription factor 1): involved in, ISS PMID:29149604

Genes annotated directly: involved in, IEA (4):
LRP6, OSBPL7, PTCH1, SMO
